portal vein
Mus musculus, Alliance of Genome Resources curated wild-type expression

Identifier: EMAPA:17349
Parent terms: is a vein
Child terms with annotated genes: hepatic portal vein (5)
Aspect: anatomical structure

Genes expressed here (9):
- Bst1 (bone marrow stromal cell antigen 1): (TS28, immunohistochemistry) PMID:37649114
- Cd200 (CD200 molecule): (TS26, immunohistochemistry) PMID:37649114; (TS28, immunohistochemistry) PMID:37649114
- Cd34 (CD34 antigen): (TS19, immunohistochemistry) PMID:15533817
- Dnmt3b (DNA methyltransferase 3B): (TS19, immunohistochemistry) PMID:15533817
- Hspg2 (perlecan (heparan sulfate proteoglycan 2)): (TS28, immunohistochemistry) PMID:9337134
- Pcsk5 (proprotein convertase subtilisin/kexin type 5): (TS28, RNA in situ) PMID:16354705
- Pecam1 (platelet/endothelial cell adhesion molecule 1): (TS28, immunohistochemistry) PMID:37649114; (TS26, immunohistochemistry) PMID:37649114
- Sco1 (SCO1 cytochrome c oxidase assembly protein): (TS28, immunohistochemistry) PMID:20864674
- Srf (serum response factor): (TS28, immunohistochemistry) PMID:19205030

Further genes annotated to more specific terms (4):
Acta2, Adgrg6, Cep164, Jag1
